# ZNF224 (zinc finger protein 224)

Organism: Homo sapiens
Source: ChEA3 tissue library, upper GI
Content: genes co-expressed with the factor in samples of this tissue

Co-expressed genes (300):
AL136097.1, ZC3H11D, WDPCP, HLA-DQA1, MIPOL1, FSIP2, LINC02898, NOPCHAP1, TRAPPC3L, TMEM45A, TTC7B, KLRD1, INTU, CLN5, ADAM32, ASB3, FBXO15, L2HGDH, CCDC122, REL, BLOC1S6, A1BG, RPAP2, TCAF2, RP11-749H20.3,
CCDC169, FCRL5, XRCC2, TMEM212, FAM228B, MMS22L, SHISA9, KYNU, KIAA1328, PARP15, CFAP69, SPTLC3, C2CD3, SRD5A1, OPHN1, ATP9B, NEDD4, MTRFR, GNRHR2, FAM241A, CFAP54, BTBD1, REXO1L1P, AC009060.1, ASTN2,
ADAMTSL3, IGHVII-30-43, XAF1, AP002962.1, HINFP, CYP46A1, ZSCAN30, TPH2, MAB21L3, LCLAT1, SLC25A16, ASB4, CFLAR, ADH4, SLC35E3, CHST12, AC009299.4, CYSLTR1, CCDC144A, SMAD2, SOD2, TBR1, ZNF471, HTRA4, FRK,
RP11-640I15.2, ACSL6, SAGE1, RP11-536C10.3, SPATA6L, ORC4, USP33, TRIM72, PUS7L, PCDHA4, ACSM2A, NXNL2, C2orf92, TBC1D8B, KPNA5, NXPE3, DDHD1, ZNF37A, EIF4E, AC073333.1, HNRNPA1P54, ESCO2, CACNA1A, ZKSCAN3, MARK2P10,
AC005255.6, CTD-2267D19.7, SYTL2, FAM111B, ZNF280D, TMC2, RP3-428A13.1, GDPGP1, RP11-126M14.1, SLC4A8, FAM106A, AC109486.1, POTEC, ZNF440, HELB, SCD5, SPP2, SAG, ZNF480, MCF2L2, ORC6, OR4N2, ERCC4, ZNF557, GPR137C,
SGK3, TFPI, LPAL2, ZBTB8B, SULT1B1, SLFN12L, RP11-91J3.1, ZNF791, ZNF445, RPS6KA5, MTO1, RP11-574M7.1, PRAMEF14, RILPL1, ZNF527, NFX1, RP11-11L12.2, PSG6, TPRXL, TRIM73, ORAI2, ACBD7, C4BPB, PLEKHA5, RP11-229P13.2,
CCDC144BP, AGGF1P10, MOSPD2, CYB5R5, SZT2, AL023875.1, FBXL18, AC139085.2, SPIB, ABHD18, RPL7P35, KARS1P3, KLHL34, F2RL3, CT45A8, LRRC69, POTEG, SSH1, C19orf25, PTGIR, GBP4, TERF1P2, PHB1P8, SCLY, ZNF333,
XPNPEP3, SFXN2, AC019185.3, ATXN3, RP11-769N22.2, RP11-347C12.12, APOBEC3D, RP11-291C6.1, SLC36A2, EML6, ARHGAP15, CTD-2062F14.2, ZC3H8, KCNE4, AC008914.1, ZNF774, SRGAP2B, POLR2J3, ELF2, ZNF37BP, AACS, PGBD4, ADAMTS4, OR5AK3P, CDKL5,
C5AR2, LILRB4, ABCC9, ZNF397, CCDC125, ZNF83, HTN1, TOPAZ1, RP11-111M22.2, AC008810.1, AL135745.1, NPM1P40, WSB1, ZNF587, HERC2P8, FBXO48, FTO, TNFRSF25, HYKK, SHPRH, POTEI, KLLN, PRAMENP, PRDM5, LPIN1,
RP11-124L9.2, YY1P1, POTEB3, HNRNPA1P40, NPM1P11, ZNF506, TMEM91, RP11-325O24.5, LRRC37A9P, PLCH1, MRPL40P1, CSRP2, GLIPR1L2, IGHV3-16, FAM221A, AC073264.6, RPS4XP5, SLCO6A1, KCNV1, RPSAP71, BTN3A2, CCND3P2, NDUFB9P3, TNFRSF13C, SSTR2,
GALC, BLMH, CLN3, AF111168.1, SLC9A4, ITK, ZNF493, COL8A1, ODF2L, SCIN, RP11-420H19.3, ZNF793, TAAR5, SEC14L6, DNAJC10, AIMP1P2, RP11-290O12.1, PRR30, TSLIG3C, PEAK1, MX2, AC131056.6, CYP4F9P, RP3-357I16.1, SDC3,
RP11-192C21.3, ZNHIT1, VSTM1, FNDC7, POC1B, PPP5D1P, RNFT2, CCDC200, DAO, HERC2P5, ZNF8, AC012671.2, UNC5C, CTB-31N19.2, NANOG, ZNF382, MYO15A, NTRK3, GOLGA8G, SFT2D2, RP11-286N22.8, KCNJ3, ERVW-1, KRT18P35, SLC22A14
